Organism: Mus musculus
Source: miEAA, miRTarBase mature

microRNAs (6):
mmu-miR-292a-5p mmu-miR-3110-5p mmu-miR-290a-5p mmu-miR-376b-3p mmu-miR-5125 mmu-miR-3112-5p

microRNA set: 0610009O20Rik
